# steroid metabolic process (GO:0008202)

Organism: Saccharomyces cerevisiae
Source: YeastEnrichr library GO Biological Process 2018
Set type: genes annotated to a Gene Ontology biological process

Genes (14):
OSH6, ATF2, SAY1, ERG12, ARE1, YEH1, ATG26, YEH2, ERG5, VPS4, ERG11, ARV1, OSH7, TGL1
